Organism: Homo sapiens
Source: GTRD 20.06
Method: at least one ChIP-seq meta-cluster of the factor in the promoter, -1000 to +100 bp from the transcription start site

Bound genes (142):
AC002310.4, AC004232.1, AC009095.1, AC016027.1, AC023034.1, AC245014.3, ADGRB3, AGBL5, AGBL5-AS1, AL450270.1, AMPD3, AP3M1, APPBP2, ARMCX5, ARMCX5-GPRASP2, ATP6V0A1, ATP6V1E1, ATXN7L2, BARHL1, BCL2L13, BRIX1, BX284668.6, C15orf61, C17orf113, CCDC107,
CCDC159, CCDC28B, CD160, CDC123, CIRBP, CIRBP-AS1, COX6B1, CPLX2, CWF19L1, CYP4F2, DDX3X, DR1, DROSHA, EMSY, EMSY-DT, ENSG00000214796, ENSG00000223745, ENSG00000259349, ENSG00000262352, ENSG00000267036, ENSG00000268614, ENSG00000279907, FAM161A, FLAD1, FNDC5,
GATA1, GCFC2, GDPD5, GLRA1, GNAS, GSPT1, HDGF, HIP1R, HTR5A, IER5, IL10RA, INKA2, IQCH-AS1, ITGB1BP1, KCNG3, KLHL9, KREMEN1, KRT36, LINC00616, LINC01399, LINC01641, LRRC27, LTAP1, LTV1, MAPK8IP2,
MDC1, MEN1, MGST3, MICAL3, MICB, MIR184, MIR7-3, MIR7-3HG, MRPL1, MRPL3, MRPS10, MSMP, MTA3, MTR, NHLH1, NPR2, NUP205, NUP85, OLFM1, PAPPA2, PGK1, PHF6, PNPLA6, PPP1R8, PRCC,
PREX1, PRKCH, PSMB4, PYGO2, RAB3GAP2, RABGGTB, RAD1, RNA5SP215, RNA5SP453, RNA5SP60, RNFT2, RNU6-1, RNVU1-14, RPS14, RPS29, RPS6, SCRT1, SESN2, SLC33A2, SNAP25-AS1, SNORD45C, SPICP5, SPRING1, SYN3, SYNGAP1,
TMED9, TMEM117, TMEM147-AS1, TTC9B, TTLL5, TUG1, TXN2, UBAP2L, VPS37B, XRN2, YTHDF2, ZFP2, ZFX, ZFX-AS1, ZNF397, ZNF75A, ZNF764

Factor: PTPRA (protein tyrosine phosphatase receptor type A)
